# PMC8359015-Table 1.xlsx-Sheet1-NFYB NFYB

Organism: Homo sapiens
Source: Enrichr library Rummagene transcription factors
Set type: gene sets mined from supplementary tables of open-access papers
Resource: https://rummagene.com/

Genes (14):
ATOX1, CBLB, CD8A, CMTM2, CXCL9, DEFB105A, DEFB105B, FLT3, HCST, ITGB3, RIPK2, SEMA4D, TENT5A, TRIM26

Study: PMC8359015
